iModulon: DhaR iModulon
Species: Escherichia coli K-12 MG1655
Database: iModulonDB, dataset modulome
Regulator: DhaR
Function: Dihydroxyacetone transport and catabolism; phosphotransferase activity for DhaM phosphorylation
Category: Carbon Metabolism
Overlap with the known regulon: precision 60%, recall 75%
Method: independent component analysis of an RNA expression compendium
Expression variance explained: 0.09%

Member genes:
- treA (b1197): periplasmic trehalase [Carbohydrate transport and metabolism]
- dhaM (b1198): dihydroxyacetone kinase subunit M [Carbohydrate transport and metabolism]
- dhaL (b1199): dihydroxyacetone kinase subunit L [Function unknown]
- dhaK (b1200): dihydroxyacetone kinase subunit K [Carbohydrate transport and metabolism]
- galP (b2943): galactose:H(+) symporter [Amino acid transport and metabolism]
